Gene list: Tobacco Use Disorder
Species: Homo sapiens
Database: Harmonizome dataset CTD Gene-Disease Associations
Link: http://ctdbase.org/detail.go?type=disease&acc=MESH:D014029
Set type: disease
Association: gene-disease associations by manual literature curation
Measurement: association by literature curation

Genes (14):
- CHRNA5 (cholinergic receptor nicotinic alpha 5 subunit)
- RPTOR (regulatory associated protein of MTOR complex 1)
- BDNF (brain derived neurotrophic factor)
- LCP1 (lymphocyte cytosolic protein 1)
- LYSMD3 (LysM domain containing 3)
- AHR (aryl hydrocarbon receptor)
- CYP2A6 (cytochrome P450 family 2 subfamily A member 6)
- DRD2 (dopamine receptor D2)
- PHLPP1 (PH domain and leucine rich repeat protein phosphatase 1)
- CHRNA3 (cholinergic receptor nicotinic alpha 3 subunit)
- PLEKHG1 (pleckstrin homology and RhoGEF domain containing G1)
- CHRNA7 (cholinergic receptor nicotinic alpha 7 subunit)
- CYP1A2 (cytochrome P450 family 1 subfamily A member 2)
- FOS (Fos proto-oncogene, AP-1 transcription factor subunit)
